Organism: Mus musculus
Source: Mouse Genome Informatics, Mammalian Phenotype annotations of single-gene genotypes

Genes whose perturbation gives this phenotype (25):
- Coq6 (coenzyme Q6 monooxygenase): Coq6<tm1b(EUCOMM)Hmgu>/Coq6<tm1b(EUCOMM)Hmgu>
- Dact1 (dishevelled-binding antagonist of beta-catenin 1): Dact1<tm1.1Bnrc>/Dact1<tm1.1Bnrc> PMID:19701191
- Dnaaf2 (dynein, axonemal assembly factor 2): Dnaaf2<tm1.1(KOMP)Vlcg>/Dnaaf2<tm1.1(KOMP)Vlcg> PMID:31107948
- Glmn (glomulin, FKBP associated protein): Glmn<em1(IMPC)Bay>/Glmn<em1(IMPC)Bay>
- Ipo9 (importin 9): Ipo9<em1(IMPC)Bay>/Ipo9<em1(IMPC)Bay>
- Isyna1 (myo-inositol 1-phosphate synthase A1): Isyna1<em1(IMPC)Bay>/Isyna1<em1(IMPC)Bay>
- Lipt2 (lipoyl(octanoyl) transferase 2 (putative)): Lipt2<em1(IMPC)Bay>/Lipt2<em1(IMPC)Bay>
- Lrp6 (low density lipoprotein receptor-related protein 6): Lrp6<Gt(Ex187)Byg>/Lrp6<Gt(Ex187)Byg> PMID:11029008
- Med11 (mediator complex subunit 11): Med11<tm1.1(KOMP)Vlcg>/Med11<tm1.1(KOMP)Vlcg>
- Mthfd1 (methylenetetrahydrofolate dehydrogenase (NADP+ dependent), methenyltetrahydrofolate cyclohydrolase, formyltetrahydrofolate synthase): Mthfd1<tm1.1Rzn>/Mthfd1<tm1.1Rzn> PMID:23704330
- Ndufb5 (NADH:ubiquinone oxidoreductase subunit B5): Ndufb5<em1(IMPC)Bay>/Ndufb5<em1(IMPC)Bay>
- Nr6a1 (nuclear receptor subfamily 6, group A, member 1): Nr6a1<tm2Coo>/Nr6a1<tm2Coo> PMID:12381721; Nr6a1<tm1b(EUCOMM)Wtsi>/Nr6a1<tm1b(EUCOMM)Wtsi>
- nt (no turning deletion region): nt/nt PMID:9466889
- Palb2 (partner and localizer of BRCA2): Palb2<Gt(CG0691)Wtsi>/Palb2<Gt(CG0691)Wtsi> PMID:20484223
- Pigq (phosphatidylinositol glycan anchor biosynthesis, class Q): Pigq<tm2b(EUCOMM)Wtsi>/Pigq<tm2b(EUCOMM)Wtsi>
- Ppp1r35 (protein phosphatase 1, regulatory subunit 35): Ppp1r35<tm1.1(KOMP)Vlcg>/Ppp1r35<tm1.1(KOMP)Vlcg>
- Sass6 (SAS-6 centriolar assembly protein): Sass6<em1(IMPC)Bay>/Sass6<em1(IMPC)Bay>
- Setd5 (SET domain containing 5): Setd5<tm1.1Mgn>/Setd5<tm1.1Mgn> PMID:27864380
- Slc30a9 (solute carrier family 30 (zinc transporter), member 9): Slc30a9<em1(IMPC)Bay>/Slc30a9<em1(IMPC)Bay>
- Srd5a3 (steroid 5 alpha-reductase 3): Srd5a3<tm1b(EUCOMM)Wtsi>/Srd5a3<tm1b(EUCOMM)Wtsi>
- T (brachyury, T-box transcription factor T): T<Wis>/T<+> PMID:8293872; T<c>/T<+> PMID:2658196
- Tmed2 (transmembrane p24 trafficking protein 2): Tmed2<99J>/Tmed2<99J> PMID:20178780; Tmed2<99J>/Tmed2<Gt(PST809)Mfgc> PMID:20178780
- Uqcc3 (ubiquinol-cytochrome c reductase complex assembly factor 3): Uqcc3<em1(IMPC)Bay>/Uqcc3<em1(IMPC)Bay>
- Wls (wntless WNT ligand secretion mediator): Wls<em1Jgg>/Wls<em1Jgg> PMID:34587386; Wls<em2Jgg>/Wls<em2Jgg> PMID:34587386
- Wnt3a (WNT family member 3A): Wnt3a<vt>/Wnt3a<vt>

Further genes annotated to more specific terms (8):
- Axin1 (axin 1)
- Brca1 (breast cancer 1, early onset)
- Brwd3 (bromodomain and WD repeat domain containing 3)
- Csnk2a1 (casein kinase 2, alpha 1 polypeptide)
- Msgn1 (mesogenin 1)
- Ror2 (receptor tyrosine kinase-like orphan receptor 2)
- Tbx6 (T-box 6)
- Trp63 (transformation related protein 63)

Phenotype: abnormal tail bud morphology
anomalous formation of the primordial region of the embryo that arises to form the tail of the adult; appears approximately ten days following conception as a short stump, and then initiates elongation and thinning in normal development
Identifier: MP:0002861
Parent terms: is a abnormal embryonic tissue morphology; is a abnormal tail development
Child terms with annotated genes: enlarged tail bud (3); small tail bud (8); absent tail bud (2); abnormal ventral ectodermal ridge morphology (2); truncated tail bud (1)
